Organism: Homo sapiens
Source: GenCC gene-disease validity submissions

Genes (3):
- HPS3 (HPS3 biogenesis of lysosomal organelles complex 2 subunit 1): supportive (autosomal recessive, Orphanet)
- HPS5 (HPS5 biogenesis of lysosomal organelles complex 2 subunit 2): supportive (autosomal recessive, Orphanet)
- HPS6 (HPS6 biogenesis of lysosomal organelles complex 2 subunit 3): supportive (autosomal recessive, Orphanet)

Disease: Hermansky-Pudlak syndrome without pulmonary fibrosis
Identifier: MONDO:0016502
